DDC (Homo sapiens): relations recorded in MSigDB transcription factor motif sets

DDC has its expression controlled by LEF1; MEIS1; PCBP1.